ZNF268 (zinc finger protein 268)
Homo sapiens, ChEA3, Enrichr query co-occurrence library

Content: the 300 genes that most often appear with the factor in gene lists submitted for enrichment analysis

Co-occurring genes (297):
EGR1, NCOA3, ZNF91, DST, CHD9, PXDN, ZNF302, LCOR, ZNF83, ATRX, ZNF260, ZNF84, PDPK1, EEA1, HHAT, ATM, INSL6, MBNL1, PHIP, BRWD1, BHLHE40, BCLAF1, ZHX1, CDK6, AURKB,
POPDC1, ARRDC3, ZNF12, SERPINB8, ZNF292, ZNF140, IL6ST, HNRNPU, CREBRF, VPS13A, JMJD1C, N4BP2L2, DDIT4, ZNF226, PIGU, ZNF117, ZNF605, COLEC11, TMF1, BBX, ANKRD12, FEM1C, CALD1, SCAF11, SACS,
LRIG1, ZNF615, DENND1B, ZBTB20, ZNF780A, CTDSP2, TNPO1, NR1D2, PLCB4, NR3C1, TSC22D2, ARID5B, ANXA1, ZNF33A, RESF1, ESF1, POLR1G, ZNF420, ZNF10, SERTAD4, ARHGAP5, TCF7L2, SAMD9, SLC7A11, CCDC88A,
ZNF227, ATF3, CBX5, KTN1, ZBTB38, ETNK1, SKIC3, SLC38A2, SMIM29, TRAF3, NFAT5, DIS3, QKI, CHML, TXNIP, DMTF1, ZBTB41, JUN, SYTL2, MBD1, MDM2, VCAN, CELSR1, ZNF644, THBS1,
PIK3CA, TTC14, TMEM106B, GPNMB, DDR2, BAZ2B, HOOK2, REV3L, ADD3, EPRS1, STAG2, PDE4D, PRNP, AKAP9, PSD3, RORA, ZNF426, SLC38A1, BMPR2, TPR, CENPE, ZNF638, PMEPA1, PIK3R1, LARP4,
LPP, SMCHD1, MALAT1, MAP9, KLF12, ZMAT3, ITGB8, NFIB, LYST, SOX4, ERBIN, ZNF107, SYNE2, MLF2, MYC, USP21, ZNF43, ID1, RANBP2, SRCAP, NRIP1, MAN1A2, SGK1, BPTF, WSB1,
DICER1, FYN, ZNF92, ZNF780B, ZNF195, CADPS2, GNPDA1, NIPBL, HIPK3, FRYL, NEMF, OXR1, KLHL24, WASHC4, PRKCSH, TRIP11, DCBLD2, HMGCS1, SUCO, ZNF567, DMXL1, ZMYM2, HYCC2, FN1, MGAM,
RFX7, PPP1R12A, HSP90AA1, ZNF180, ZNF493, RB1CC1, FAR1, AKAP12, CYP1B1, ZKSCAN1, POLR1B, DENND4C, VEGFA, DUSP5, ZNF267, DCAF17, MELTF, FOS, ARID4B, SLC4A7, ZEB1, PMAIP1, CASP8AP2, PHF14, MTUS1,
ARID4A, SLC22A5, N4BP2, UHMK1, CLOCK, DUSP4, MINDY2, CXADR, ZNF33B, CREB1, TET2, SMC2, ATP2B1, ZBTB1, SMAD5, ZNF654, ZNF300, ZNF148, LPAR1, RBPJ, TIA1, PIK3C2A, EPM2AIP1, THOC2, GOPC,
HMMR, KLF6, DCP2, ABLIM1, ARHGAP42, CFLAR, MAP4K5, MET, FAT1, PIBF1, ZNF451, SETX, TRIM2, FZD9, ERI2, EIF5, ZNF678, NREP, ZNF37A, EDEM3, TRPM7, MTF2, RBAK, NEDD4, ENC1,
ZZZ3, SEMA3C, CXCL10, RSF1, VPS13C, OSBPL8, RHOB, PGF, PTPN18, AKAP11, TRIM13, TFAM, AHCTF1, PRKACB, ZFP36L1, MBNL2, TNRC6B, APC, ZNF24, ZNF280D, ZNF189, RO60, PHF3, CHD6, LRP6,
KRCC1, ZNF136, PBX1, RGS2, IMPA1, KMT2C, INPP4B, PPIP5K2, SLC35A3, SEC24D, NR2F2, INTS6, RRM2B, SLC26A2, ITM2C, ITPRID2, DBT, AGL, HOOK1, ID3, SMARCAD1, ZFHX3
